# B-Cell Immunodeficiency, Distal Limb Anomalies, and Urogenital Malformations

Organism: Homo sapiens
Source: Rat Genome Database disease ontology annotations
Evidence codes: IAGP association of genotype and phenotype

Genes annotated directly (2):
- MID1 (midline 1): IAGP from ClinVar PMID:25741868
- TOP2B (DNA topoisomerase II beta): IAGP from ClinVar; IAGP from OMIM; IAGP from ClinVar PMID:17576681; 2 more

Identifier: DOID:9007742
Synonyms: BILU Syndrome; Hoffman Syndrome; TOP2B-RELATED CONDITION
Parent terms: is a B cell deficiency; is a Urogenital Abnormalities; is a Congenital Limb Deformities; is a Craniofacial Abnormalities
